# endocardial cushion to mesenchymal transition involved in heart valve formation (GO:0003199)

Organism: Homo sapiens
Source: miEAA, GO Annotations indirect mature

microRNAs (62):
hsa-miR-124-3p hsa-miR-1283 hsa-miR-1343-5p hsa-miR-185-5p hsa-miR-187-5p hsa-miR-1913 hsa-miR-200c-3p hsa-miR-218-5p hsa-miR-2392 hsa-miR-30c-1-3p hsa-miR-30c-2-3p hsa-miR-3123 hsa-miR-3150a-3p hsa-miR-3153 hsa-miR-3169 hsa-miR-3175 hsa-miR-3189-5p hsa-miR-324-3p hsa-miR-335-5p hsa-miR-3714 hsa-miR-4306 hsa-miR-4484 hsa-miR-4644 hsa-miR-4667-5p hsa-miR-4668-5p
hsa-miR-4700-5p hsa-miR-4758-3p hsa-miR-4790-3p hsa-miR-4794 hsa-miR-504-3p hsa-miR-512-3p hsa-miR-541-3p hsa-miR-548an hsa-miR-5699-5p hsa-miR-619-3p hsa-miR-637 hsa-miR-654-5p hsa-miR-664a-5p hsa-miR-6731-5p hsa-miR-6733-5p hsa-miR-6739-5p hsa-miR-6763-5p hsa-miR-6768-3p hsa-miR-6769a-5p hsa-miR-6769b-5p hsa-miR-6788-5p hsa-miR-6808-5p hsa-miR-6825-5p hsa-miR-6840-3p hsa-miR-6871-5p
hsa-miR-6878-5p hsa-miR-6882-3p hsa-miR-6893-5p hsa-miR-7155-5p hsa-miR-7851-3p hsa-miR-8085 hsa-miR-8089 hsa-miR-873-5p hsa-miR-9-5p hsa-miR-92a-2-5p hsa-miR-939-5p hsa-miR-940
